Organism: Homo sapiens
Source: Enrichr library Virus-Host PPI P-HIPSTer 2020
Set type: human proteins that interact, or are predicted to interact, with a virus or viral protein
Resource: http://phipster.org/

Genes (15):
- GRB2 (growth factor receptor bound protein 2)
- VCAM1 (vascular cell adhesion molecule 1)
- CTNNB1 (catenin beta 1)
- LILRB1 (leukocyte immunoglobulin like receptor B1)
- NPM1 (nucleophosmin 1)
- STAT3 (signal transducer and activator of transcription 3)
- ATM (ATM serine/threonine kinase)
- B2M (beta-2-microglobulin)
- SIRT1 (sirtuin 1)
- UBD (ubiquitin like modifier D)
- ELAVL1 (ELAV like RNA binding protein 1)
- SRC (SRC proto-oncogene, non-receptor tyrosine kinase)
- STAT1 (signal transducer and activator of transcription 1)
- VCP (valosin containing protein)
- SQSTM1 (sequestosome 1)

Set: Cyclovirus VN capsid protein
